Organism: Homo sapiens
Source: Enrichr library Jensen TISSUES
Set type: genes or proteins expressed in a tissue or cell type
Resource: http://tissues.jensenlab.org/

Genes (13):
- MYCN (MYCN proto-oncogene, bHLH transcription factor)
- ZMYM5 (zinc finger MYM-type containing 5)
- SLC6A2 (solute carrier family 6 member 2)
- GRPR (gastrin releasing peptide receptor)
- TP53 (tumor protein p53)
- NGF (nerve growth factor)
- PSEN1 (presenilin 1)
- CASP3 (caspase 3)
- RAB6B (RAB6B, member RAS oncogene family)
- VMA22 (vacuolar ATPase assembly factor VMA22)
- AKT1 (AKT serine/threonine kinase 1)
- LCMT1 (leucine carboxyl methyltransferase 1)
- CNTN6 (contactin 6)

Gene list: SK-N-SH_cell
